Organism: Caenorhabditis elegans
Source: WormEnrichr library Anatomic Associations WormBase 2018
Set type: genes associated with an anatomical structure

Genes (102):
kqt-1, pat-6, nssp-76, nid-1, elpc-1, mec-7, unc-32, exc-9, chdp-1, inx-7, txdc-9, hlh-14, mec-6, rig-6, aha-1, nck-1, mec-2, ceh-14, ptl-1, max-2, sax-7, ptrn-1, pat-2, unc-69, dgn-1,
C03A3.3, eat-4, alr-1, lin-4, tyra-2, kvs-4, unc-36, nipi-3, mig-10, mig-2, rhgf-1, dlk-1, dsh-1, prde-1, lgc-12, poml-1, gab-1, rfip-1, mab-21, mec-4, daf-1, spas-1, shw-3, nlp-7, unc-86,
egl-5, tiam-1, svh-5, nob-1, lin-14, mec-10, dop-1, lgc-37, clec-38, nlp-69, php-3, sam-10, mec-17, mps-1, unc-104, ari-1.1, degt-1, pat-4, kqt-3, inx-13, tba-1, pdfr-1, elp-1, ceh-13, cct-2,
ncs-7, cct-4, chhy-1, dyn-1, rhgf-2, inx-3, mec-18, str-33, vab-1, mec-3, acr-23, deg-3, flp-20, gpa-16, mir-241, unc-9, acp-2, mtd-1, mec-19, zyg-8, coel-1, pkc-1, egl-2, acc-1, unc-73,
cam-1, rpm-1

Gene set: PLMR(WBbt:0004103)
